Organism: Homo sapiens
Source: miEAA, miRTarBase mature

microRNAs (29):
hsa-miR-1-3p, hsa-miR-1252-3p, hsa-miR-1910-5p, hsa-miR-19b-3p, hsa-miR-3074-5p, hsa-miR-32-5p, hsa-miR-3662, hsa-miR-374b-5p, hsa-miR-4263, hsa-miR-4436b-5p, hsa-miR-452-5p, hsa-miR-4524a-3p, hsa-miR-4676-3p, hsa-miR-4722-3p, hsa-miR-4760-5p, hsa-miR-4764-3p, hsa-miR-4769-3p, hsa-miR-4775, hsa-miR-5580-3p, hsa-miR-576-5p, hsa-miR-590-3p, hsa-miR-6727-3p, hsa-miR-6747-3p, hsa-miR-6817-5p, hsa-miR-7152-5p,
hsa-miR-8061, hsa-miR-892c-3p, hsa-miR-92a-3p, hsa-miR-92b-3p

microRNA set: MRPL19
